# positive regulation of cardiac vascular smooth muscle cell differentiation

Organism: Macaca mulatta
Source: Gene Ontology annotations
Aspect: biological process
Evidence codes: IEA electronic annotation

Any process that activates or increases the frequency, rate or extent of cardiac vascular smooth muscle cell differentiation.

Genes annotated directly (1):
- GPER1 (G protein-coupled estrogen receptor 1): involved in, IEA

Identifier: GO:2000724
Synonyms: positive regulation of heart vascular smooth muscle cell differentiation
Parent terms: is a positive regulation of vascular associated smooth muscle cell differentiation; is a positive regulation of cardiocyte differentiation; is a regulation of cardiac vascular smooth muscle cell differentiation
Regulates: positively regulates cardiac vascular smooth muscle cell differentiation
